Gene list: PMC5851940 F5
Species: Homo sapiens
Database: Enrichr library PFOCR Pathways 2023
Study: PMC5851940
Set type: genes read from a pathway figure of a published paper
Resource: https://pfocr.wikipathways.org/

Genes (9):
- CDC42 (cell division cycle 42)
- TEC (tec protein tyrosine kinase)
- ITGB2 (integrin subunit beta 2)
- ITGAM (integrin subunit alpha M)
- RAC2 (Rac family small GTPase 2)
- ITGB1 (integrin subunit beta 1)
- CXCR4 (C-X-C motif chemokine receptor 4)
- ITGAL (integrin subunit alpha L)
- ITGA4 (integrin subunit alpha 4)
